Organism: Nakaseomyces glabratus CBS 138
Source: Gene Ontology annotations
Aspect: cellular component
Evidence codes: IEA electronic annotation

Genes annotated directly (3):
- CAGL0E02585g: located in, IEA
- CAGL0F05797g: located in, IEA
- HDA1 (histone deacetylase HDA1): located in, IEA

GO term: heterochromatin island
A region of facultative heterochromatin formed dynamically at specific loci in response to environmental signals, independently of RNAi.
Identifier: GO:1990342
Parent terms: is a heterochromatin
